enteric musculature
Danio rerio, Alliance of Genome Resources curated wild-type expression

Musculature of the gut.

Identifier: ZFA:0001324
Synonyms: gut musculature
Parent terms: is a anatomical entity; is a musculature system; part of gut
Aspect: zebrafish anatomy

Genes expressed here (6):
- desma (desmin a): (Larval:Protruding-mouth, immunohistochemistry) PMID:18781646
- evx1 (even-skipped homeobox 1): (Larval:Days 14-20, RNA in situ) PMID:11091087
- myh11a (myosin, heavy chain 11a, smooth muscle): (Hatching:Pec-fin, immunohistochemistry) PMID:18781646
- nrg1 (neuregulin 1): (Adult, RNA in situ) PMID:28190554
- pdgfrb (platelet-derived growth factor receptor, beta polypeptide): (Larval:Protruding-mouth, RNA in situ) PMID:27913637
- tagln (transgelin): (Larval:Protruding-mouth, RNA in situ) PMID:27913637
